RAP1GAP2
Homo sapiens, miEAA, miRTarBase mature

microRNAs (31):
- hsa-miR-6793-3p
- hsa-miR-4731-5p
- hsa-miR-149-5p
- hsa-miR-4665-5p
- hsa-miR-6870-5p
- hsa-miR-1914-3p
- hsa-miR-4723-5p
- hsa-miR-625-5p
- hsa-miR-4525
- hsa-miR-7106-5p
- hsa-miR-4720-3p
- hsa-miR-5194
- hsa-miR-5698
- hsa-miR-6884-5p
- hsa-miR-765
- hsa-miR-4537
- hsa-miR-6825-5p
- hsa-miR-1275
- hsa-miR-637
- hsa-miR-6085
- hsa-miR-181b-5p
- hsa-miR-5787
- hsa-miR-222-3p
- hsa-miR-4505
- hsa-miR-485-5p
- hsa-miR-6738-5p
- hsa-miR-5010-5p
- hsa-miR-4804-3p
- hsa-miR-652-3p
- hsa-miR-7111-5p
- hsa-miR-615-5p
